Organism: Mus musculus (genes given as human orthologs)
Source: Harmonizome dataset MPO Gene-Phenotype Associations
Set type: phenotype
Association: gene-phenotype associations from phenotyping studies of knockout mice
Measurement: association by various assays depending on phenotype

Genes (37):
- SFTPA1 (surfactant protein A1)
- NDST1 (N-deacetylase and N-sulfotransferase 1)
- TMEM38B (transmembrane protein 38B)
- PTHLH (parathyroid hormone like hormone)
- ESR2 (estrogen receptor 2)
- CRH (corticotropin releasing hormone)
- SERPINB1 (serpin family B member 1)
- HOPX (HOP homeobox)
- NOS3 (nitric oxide synthase 3)
- FSTL1 (follistatin like 1)
- ADGRF5 (adhesion G protein-coupled receptor F5)
- HSPA5 (heat shock protein family A (Hsp70) member 5)
- NR3C1 (nuclear receptor subfamily 3 group C member 1)
- CEBPA (CCAAT enhancer binding protein alpha)
- CITED2 (Cbp/p300 interacting transactivator with ED-rich tail 2)
- SFTPD (surfactant protein D)
- NPC1 (NPC intracellular cholesterol transporter 1)
- LPCAT1 (lysophosphatidylcholine acyltransferase 1)
- ABCA3 (ATP binding cassette subfamily A member 3)
- NPC2 (NPC intracellular cholesterol transporter 2)
- CYP1A2 (cytochrome P450 family 1 subfamily A member 2)
- FOXF1 (forkhead box F1)
- NKX2-1 (NK2 homeobox 1)
- CTSH (cathepsin H)
- NOS2 (nitric oxide synthase 2)
- SFTPC (surfactant protein C)
- ABCA12 (ATP binding cassette subfamily A member 12)
- GAK (cyclin G associated kinase)
- HSD11B1 (hydroxysteroid 11-beta dehydrogenase 1)
- ABCG1 (ATP binding cassette subfamily G member 1)
- RAB38 (RAB38, member RAS oncogene family)
- PTGES3 (prostaglandin E synthase 3)
- PROP1 (PROP paired-like homeobox 1)
- SFTPB (surfactant protein B)
- HOXA5 (homeobox A5)
- LYZ (lysozyme)
- EPAS1 (endothelial PAS domain protein 1)

Gene list: abnormal surfactant physiology
anomaly in the production, composition or function of surfactant, a phospholipid present in the lungs that controls surface tension in the alveoli (Mammalian Phenotype Ontology, MP_0004782)
Link: http://www.informatics.jax.org/searches/Phat.cgi?id=MP:0004782
